TG(18:0/18:3(9Z,12Z,15Z)/22:6(4Z,7Z,10Z,13Z,16Z,19Z))
Homo sapiens, Harmonizome dataset HMDB Metabolites of Enzymes

Link: http://www.hmdb.ca/metabolites/HMDB45314
Set type: metabolite
Association: protein-metabolite associations by manual literature curation
Measurement: association by literature curation

Genes (34):
APOA1, APOA4, APOA5, APOB, APOC3, APOE, CD36, CEL, CES1, CETP, CPT1A, CPT1B, CPT2, DGAT1, DGAT2, LIPA, LIPC, LIPE, LIPF, LIPG, LPL, MGLL, MOGAT1, MOGAT2, MOGAT3,
MTTP, P4HB, PLB1, PNLIP, PNLIPRP1, PNLIPRP2, PNPLA3, PNPLA4, SLC27A1
